Organism: Homo sapiens
Source: GenCC gene-disease validity submissions

Genes (1):
- TTR (transthyretin): definitive (autosomal dominant, G2P) PMID:9191784 PMID:15185500; strong (autosomal dominant, PanelApp Australia) PMID:1570831 PMID:1626570

Disease: amyloidosis, hereditary systemic 1
Identifier: MONDO:0971004
